Roifman syndrome
Homo sapiens, Enrichr library Rare Diseases AutoRIF Gene Lists

Set type: genes associated with a disease
Resource: https://amp.pharm.mssm.edu/geneshot/

Genes (12):
- ADA (adenosine deaminase)
- ANKRD26 (ankyrin repeat domain 26)
- CARD9 (caspase recruitment domain family member 9)
- CD40 (CD40 molecule)
- DIAPH1 (diaphanous related formin 1)
- DOCK8 (dedicator of cytokinesis 8)
- HPS1 (HPS1 biogenesis of lysosomal organelles complex 3 subunit 1)
- KMT2A (lysine methyltransferase 2A)
- MALT1 (MALT1 paracaspase)
- POLE (DNA polymerase epsilon, catalytic subunit)
- STAT1 (signal transducer and activator of transcription 1)
- STAT3 (signal transducer and activator of transcription 3)
